Transcription factor: ZNF14 (zinc finger protein 14)
Species: Homo sapiens
Database: ChEA3, Enrichr query co-occurrence library
Content: the 300 genes that most often appear with the factor in gene lists submitted for enrichment analysis

Co-occurring genes (295):
EGR1, ZNF430, NCOA3, BHLHE40, ZNF682, EID2B, HSD17B7P2, ZNF486, DDIT4, ZNF549, TXNIP, BLZF1, ZMAT3, ZNF394, FKBP14, MAGT1, ERAP2, COLEC11, HNRNPU, IL18, RGS2, ALPP, USP49, ZNF69, SLC25A51,
CSTB, FOS, JUN, TMEM17, AHR, DUSP12, TMEM267, PNPT1, MIGA1, MCMDC2, CREB1, DUSP19, ZNF91, LRIG1, SERPINB8, ABRAXAS1, IER3, ITM2C, FKTN, DDX51, PPP1R15A, BIRC3, OSER1, ZNF652, XTBD1,
HOOK2, N4BP2, NFKBIA, CCN2, ZNF738, ZNF483, FEM1C, INIP, CTDSP2, ADM, SHCBP1, XRCC2, HID1, PPA2, KLHL24, F2R, ZNF136, SGK1, DDR2, MCM8, OCIAD1, JUND, SLC38A1, ZNF669, AURKB,
NUBPL, ID3, GJD3, CEP19, SLC2A3, IFI6, ZNF786, ZNF223, IFITM3, THBS1, DAPP1, PXDN, ID2, HYPK, GDF15, HECA, PDE4C, BTG1, CCBE1, YRDC, RHOB, CDKN1A, LRRFIP1, EPRS1, PRNP,
SEMA3E, DUSP6, IFIT2, CXCL10, LGALS3BP, ARL16, MYLIP, IFIT3, STAT1, VIM, HACD4, CITED2, BTG2, DTWD2, HOOK1, MBD4, ID1, PDCD4, EXO5, KLF2, KLF6, ANXA1, IL17RD, ZNF577, FZD9,
EIF4A2, INSIG1, TRIM13, CREBRF, GNPDA1, TOB1, SOX4, PRKCSH, PHLDA1, TCAF1, ZNF253, DDX60, PRXL2A, TRAF3, NLRP8, CHRNA5, IGFBP3, BAMBI, SLC22A5, CDAN1, PDPK1, NFKBIZ, GADD45B, POLR1B, DLEC1,
ROCK2, XPNPEP3, MRTFA, IFI44, ZFP36, TNFAIP3, DUSP5, SLC7A5, IDI1, NRIP1, ZNF627, JUNB, FMC1, IFITM2, ORC6, SLC38A2, MBTD1, TRIB1, PCDHB16, MYC, TP53INP1, CXCR4, MRPS12, IRS2, ARID5B,
PMAIP1, ATF3, SNAPC1, PGF, TENT5A, HMGCS1, BMS1P1, KLF4, PRSS23, LDLR, DPYSL2, LCOR, METTL21A, S100A10, CADPS2, FOSB, CEMIP2, AKR1C3, MLF2, SHROOM4, NDRG1, IFIT1, ABCA1, TIMP1, EFNA2,
MELTF, ISG15, LILRB3, TMEM123, TGFBI, CIRBP, CEBPB, SLC16A12, S100A6, NR4A2, B2M, GADD45A, IFITM1, IRF7, DNAJC28, SMIM29, CD74, ZNF350, HAUS2, MSMO1, SOCS2, VCAN, ZNF791, COA8, ZNF93,
TSC22D3, XBP1P1, IRF1, KLHL28, LGALS1, ZNF43, CELSR1, PCLAF, LMOD3, SYTL2, GABPB1, PKN1, ABCB1, ZNF420, RESF1, ZNF416, FASN, MAP3K1, ARRDC3, BCL6, ZNF493, HMGB2, CKS2, TNFRSF21, PHGDH,
CPA4, DHRS3, ARHGEF3, ATF4, RPL7L1, TGFBR3, MT2A, SIRT1, AIRE, KCNH6, ZNF443, CD55, PLPPR3, PTGS2, PFKFB3, HMOX1, PLK2, PMEPA1, VSIG2, ZFP36L1, SMAD7, LILRB1, SERPINE2, ATP1B1, BAZ2B,
CHD6, OGT, DNAJB9, KLF9, RGCC, SPRY2, PABPC1, GATD3, CXCL8, ZNF217, ZNF426, AHNAK, NIBAN1, HSPH1, ZSCAN18, ADGRG1, JMY, CYP1B1, RND3, SERTAD1
